# NagC/TyrR iModulon

Organism: Escherichia coli K-12 MG1655
Source: iModulonDB, dataset precise278
Method: independent component analysis of an RNA expression compendium
Expression variance explained: 0.00%

Member genes:
- aroP (b0112): aromatic amino acid:H(+) symporter AroP [Intracellular trafficking, secretion, and vesicular transport]
- nagA (b0677): N-acetylglucosamine-6-phosphate deacetylase [Carbohydrate transport and metabolism]
- nagB (b0678): glucosamine-6-phosphate deaminase [Nucleotide transport and metabolism]
- nagE (b0679): N-acetylglucosamine specific PTS enzyme IIABC component [Carbohydrate transport and metabolism]
- chiP (b0681): chitobiose outer membrane channel [Cell wall/membrane/envelope biogenesis]
- ydeM (b1497): putative anaerobic sulfatase maturation enzyme YdeM [Energy production and conversion]
- ydeN (b1498): putative sulfatase [Inorganic ion transport and metabolism]
- dtpA (b1634): dipeptide/tripeptide:H(+) symporter DtpA [Intracellular trafficking, secretion, and vesicular transport]
- chbF (b1734): monoacetylchitobiose-6-phosphate hydrolase [Carbohydrate transport and metabolism]
- chbR (b1735): DNA-binding transcriptional dual regulator ChbR [Transcription]
- chbC (b1737): N,N'-diacetylchitobiose-specific PTS enzyme IIC component [Carbohydrate transport and metabolism]
- chbB (b1738): N,N'-diacetylchitobiose-specific PTS enzyme IIB component [Carbohydrate transport and metabolism]
- tyrP (b1907): tyrosine:H(+) symporter [Amino acid transport and metabolism]
- galP (b2943): galactose:H(+) symporter [Amino acid transport and metabolism]
- mtr (b3161): tryptophan:H(+) symporter Mtr [Amino acid transport and metabolism]
- glmS (b3729): L-glutamine--D-fructose-6-phosphate aminotransferase [Cell wall/membrane/envelope biogenesis]
- glmU (b3730): fused N-acetylglucosamine-1-phosphate uridyltransferase and glucosamine-1-phosphate acetyltransferase [Cell wall/membrane/envelope biogenesis]

Regulator: NagC or TyrR
Function: N-acetylglucosamine catabolism and tyrosine biosynthesis
Category: Carbon Source Utilization
Overlap with the known regulon: precision 94%, recall 33%
